# DNA recombinase complex

Organism: Canis lupus familiaris
Source: Gene Ontology annotations
Aspect: cellular component
Evidence codes: IBA biological aspect of ancestor; IEA electronic annotation

A protein-DNA complex consisting of a higher-order oligomer of strand exchange proteins (recombinases) on single-stranded DNA.

Genes annotated directly (2):
- RAG2 (recombination activating 2): part of, IBA; IEA
- RAG1 (recombination activating 1): part of, IBA; IEA

Identifier: GO:0097519
Parent terms: is a protein-DNA complex
